# FTX (FTX transcript, XIST regulator)

Organism: Homo sapiens
Source: LncTarD

Positively regulated targets (6):
- FMR1 (fragile X messenger ribonucleoprotein 1): Myocardial ischemia and reperfusion injury, ceRNA(miR-410-3p), cell proliferation(-);apoptosis process(+);oxidative stress(+); PMID 31957854
- HAVCR2 (hepatitis A virus cellular receptor 2): Hepatocellular carcinoma, cell proliferation(+);cell metastasis(+); PMID 34869051
- HK2 (hexokinase 2): Gastric cancer, cancer progression(+); PMID 31709769
- MTDH (metadherin): Malignant glioma, ceRNA(miR-342-3p), cell proliferation(+);cell invasion(+); PMID 28112756
- PPARG (peroxisome proliferator activated receptor gamma): Hepatocellular carcinoma, glucose metabolic process(+);cancer progression(+); PMID 29845188
- SIVA1 (SIVA1 apoptosis inducing factor): Gastric cancer, ceRNA(miR-215-3p), cell proliferation(+); PMID 32271421

Negatively regulated targets (4):
- BCL2L2 (BCL2 like 2): Heart failure, ceRNA(miR-29b-1-5p), apoptosis process(+); PMID 29117536
- RIGI (RNA sensor RIG-I): Hepatocellular carcinoma, host(miR-545), cell proliferation(+); PMID 26992218
- MIR137 (microRNA 137): Osteoporosis, cell differentiation(+); PMID 32660465
- MIR374A (microRNA 374a): Hepatocellular carcinoma, sponge, cell proliferation(-);cell metastasis(-); PMID 27065331

Targets, other relation (1):
- MCM2 (minichromosome maintenance complex component 2): Hepatocellular carcinoma, interact with protein, cell proliferation(-);cell metastasis(-); PMID 27065331
